Pancreatic carcinoma
Homo sapiens, DisGeNET, curated associations

UMLS: C0235974
Class: Neoplastic Process

Associated genes (19):
- KRAS (KRas proto-oncogene, GTPase): score 0.70; CGI; 0 papers
- SMAD4 (SMAD family member 4): score 0.70; CGI, UNIPROT; 0 papers
- TP53 (tumor protein p53): score 0.70; CGI, GENOMICS_ENGLAND; 0 papers
- CDKN2A (cyclin dependent kinase inhibitor 2A): score 0.60; CGI, UNIPROT; 0 papers
- STK11 (serine/threonine kinase 11): score 0.48; CGI; 0 papers
- BRCA1 (BRCA1 DNA repair associated): score 0.40; CGI; 0 papers
- BRCA2 (BRCA2 DNA repair associated): score 0.40; CGI; 0 papers
- APC (APC regulator of Wnt signaling pathway): score 0.39; CGI; 0 papers
- BRAF (B-Raf proto-oncogene, serine/threonine kinase): score 0.37; CGI; 0 papers
- SOD2 (superoxide dismutase 2): score 0.37; CTD; 1 papers
- AKT2 (AKT serine/threonine kinase 2): score 0.36; CGI; 0 papers
- ALOX5 (arachidonate 5-lipoxygenase): score 0.36; CTD; 1 papers
- MAP2K4 (mitogen-activated protein kinase kinase 4): score 0.34; CGI; 0 papers
- INPP4B (inositol polyphosphate-4-phosphatase type II B): score 0.31; CTD; 1 papers
- ALOX12B (arachidonate 12-lipoxygenase, 12R type): score 0.30; CTD; 1 papers
- EP300 (EP300 lysine acetyltransferase): score 0.30; CGI; 0 papers
- RBBP8 (RB binding protein 8, endonuclease): score 0.30; CGI; 0 papers
- RNF43 (ring finger protein 43): score 0.30; CGI; 0 papers
- TCHP (trichoplein keratin filament binding): score 0.30; UNIPROT; 0 papers
